Organism: Homo sapiens
Source: Harmonizome dataset GO Molecular Function Annotations 2015
Set type: molecular function

Genes (29):
- TRPM5 (transient receptor potential cation channel subfamily M member 5)
- KCNMA1 (potassium calcium-activated channel subfamily M alpha 1)
- TRPM4 (transient receptor potential cation channel subfamily M member 4)
- KCNMB4 (potassium calcium-activated channel subfamily M regulatory beta subunit 4)
- KCNK18 (potassium two pore domain channel subfamily K member 18)
- KCNU1 (potassium calcium-activated channel subfamily U member 1)
- CATSPER4 (cation channel sperm associated 4)
- TMEM63C (transmembrane protein 63C)
- HPN (hepsin)
- KCNMB3 (potassium calcium-activated channel subfamily M regulatory beta subunit 3)
- KCNMB2 (potassium calcium-activated channel subfamily M regulatory beta subunit 2)
- KCNMB1 (potassium calcium-activated channel subfamily M regulatory beta subunit 1)
- CATSPER3 (cation channel sperm associated 3)
- KCNN2 (potassium calcium-activated channel subfamily N member 2)
- ANO6 (anoctamin 6)
- CATSPER2 (cation channel sperm associated 2)
- KCNN4 (potassium calcium-activated channel subfamily N member 4)
- MTMR6 (myotubularin related protein 6)
- KCNT1 (potassium sodium-activated channel subfamily T member 1)
- ANO10 (anoctamin 10)
- KCNT2 (potassium sodium-activated channel subfamily T member 2)
- ANO1 (anoctamin 1)
- CCT8L2 (chaperonin containing TCP1 subunit 8 like 2)
- CALHM1 (calcium homeostasis modulator 1)
- PKD2L1 (polycystin 2 like 1, transient receptor potential cation channel)
- CATSPER1 (cation channel sperm associated 1)
- TRPM3 (transient receptor potential cation channel subfamily M member 3)
- KCNN1 (potassium calcium-activated channel subfamily N member 1)
- KCNN3 (potassium calcium-activated channel subfamily N member 3)

Set: calcium activated cation channel activity
Catalysis of the calcium concentration-regulatable energy-independent passage of cations across a lipid bilayer down a concentration gradient. (Gene Ontology, GO_0005227)
Link: http://amigo.geneontology.org/amigo/term/GO:0005227
